# EMPATHY QUOTIENT

Organism: Homo sapiens
Source: Enrichr library GWAS Catalog 2025
Set type: genes mapped to variants associated with a trait
Resource: https://www.ebi.ac.uk/gwas

Genes (15):
ATP6V0D1, CREB3L4, CRTC2, DENND4B, ENKD1, GATAD2B, GFOD2, HSD11B2, KYNU, RANBP10, RASSF10, SLC39A1, TMEM132C, TSNAXIP1, ZDHHC1
